Organism: Homo sapiens
Source: DGIdb

Targets (17):
- AURKB (aurora kinase B): inhibitor; DTC, GuideToPharmacology
- FYN (FYN proto-oncogene, Src family tyrosine kinase): DTC
- BTK (Bruton tyrosine kinase): DTC
- NTRK2 (neurotrophic receptor tyrosine kinase 2): DTC
- TNK2 (tyrosine kinase non receptor 2): DTC
- MAP2K2 (mitogen-activated protein kinase kinase 2): DTC
- MAP4K5 (mitogen-activated protein kinase kinase kinase kinase 5): DTC
- TYRO3 (TYRO3 protein tyrosine kinase): DTC
- AURKA (aurora kinase A): inhibitor; DTC, GuideToPharmacology
- LCK (LCK proto-oncogene, Src family tyrosine kinase): DTC
- PDGFRA (platelet derived growth factor receptor alpha): DTC
- MAP2K1 (mitogen-activated protein kinase kinase 1): DTC
- LTK (leukocyte receptor tyrosine kinase): DTC
- KDR (kinase insert domain receptor): DTC
- ROCK2 (Rho associated coiled-coil containing protein kinase 2): DTC
- MET (MET proto-oncogene, receptor tyrosine kinase): DTC
- RET (ret proto-oncogene): DTC

Compound: ZM447439
